JAZF1 (JAZF zinc finger 1)
Homo sapiens, ChIP-Atlas target genes

Method: ChIP-seq peaks within 5 kb of the transcription start site, averaged over public experiments; at most 1,000 genes are listed

Genes ranked by mean peak score (1000):
MTRNR2L1, TMEM107, WDR74, MTRNR2L2, MSH3, DHFR, H4C11, AFF1, H4C3, H1-6, ZBTB4, SLC35G6, POLR2A, POLDIP3, IER5L, INTS6, H4C12, DGAT1, H4C15, H4C14, SPTAN1, FRG2C, CSKMT, C11orf98, H2AX,
MTRNR2L8, POLR3D, CRISPLD2, TFRC, H2BC12, H2AC12, AMD1, H4C4, H2BC6, BTG1, PTPN6, C12orf57, SLC7A5, BAIAP2, SLC1A5, TK1, CSRNP2, CITED2, DNAJB4, EHD1, H3C12, H2BC17, H2AC17, GTF2B, H4C1,
H3C1, H1-1, DNAJA1, APTX, SIRT4, RGPD2, RGPD1, NFE2L1, FAM53C, CDC25C, PRDX1, EIF4A3, SRSF7, FSCN1, H3C15, H3C14, H2AC19, H2AC18, BRD2, ID2, CCDC200, SRSF2, MFSD11, PACSIN2, HSPA1B,
OAZ1, FUS, HNRNPH1, SOCS1, TBC1D22A, CSNK1G3, HEXIM1, H4C5, H2BC7, PABPC1, DLL4, IER5, PLK2, C6orf62, H2BC26, H2AC25, NFKBIZ, MKNK2, TMSB10, GADD45B, RND3, RPS2, RNF151, NDUFB10, PARN,
BFAR, NXF1, RPS12, CALM1, SRSF3, RPL12, LRSAM1, UBE2S, VAMP1, ARRDC3, OAT, RPLP0, ING1, MYLIP, CEBPA, TAF4, DUX4, TENT5C, TNFSF9, PKM, SLC3A2, TOB1, P4HA1, B2M, H3C4,
H2AC7, JPT1, UBQLN3, ZNFX1, SAP18, MRPS18B, POR, PARK7, TUBB3, MC1R, BBC3, GLUL, RPLP1, H4C2, H3C2, ZC3H10, RPL41, RPS27, RAB13, ARMH3, C19orf48P, PMAIP1, TMEM259, CNN2, SGK1,
LSR, SLC16A3, TMEM70, IER3, FLOT1, ELOC, TPI1, FARSA, CALR, ARL6IP1, TRAF7, NDRG1, FABP5, FAM43A, DYNLL2, TMEM238, RPL28, GNAS, IFRD1, HSP90AB1, CALM2, TUBA1C, TUBB4B, EIF4A1, RPS20,
H2AZ1, DNAJB14, SNAI1, FAM117A, RSRP1, HSP90AA1, CTNNB1, MAT2A, JUNB, SDC4, MTRFR, RPS5, TMBIM6, ACTRT3, SKP1, BPGM, H2BC11, H2AC11, GNAI3, PITRM1, EEF2, CRLS1, PLAG1, CHCHD7, DYNLL1,
RPL3, ITPR1, DDIT4, FRG2, CCSER1, CDKN1C, ARL15, ADM, KIAA1191, ARL10, TNFRSF10D, EIF4G2, VASN, UQCRC2, UBB, CIRBP, SP2, RNF19B, TUBA1B, GCH1, RPL24, RBMX, HNRNPA2B1, CBX3, STC2,
CEBPB, H2BC21, H2AC21, H2AC20, OSGIN1, HAP1, RHOB, PNP, TOB2, LDHA, TUBB2A, SETD5, CYCS, HERPUD1, SFN, ZBTB37, SCAF8, SRSF6, UBE2D1, PPP1R15A, PLEKHA4, KLF4, HBEGF, WSB1, NUFIP2,
RPS3, TRIM25, PFKFB3, USP42, LSM10, GAPDH, SERTAD1, H2BC4, H2AC6, RPS28, NDUFA7, PTMA, FOXO3, ASL, EIF4A2, NUCLEOLIN, PARP2, PSAP, TUFT1, H2BC5, H1-4, CHD4, EFNB2, WDR1, IRF1,
EEF1A1, DDX5, NDUFAF3, DALRD3, ERO1B, NABP1, H1-2, PPIA, NPM1, SLC25A16, GLS, H1-10, PTDSS1, MTERF3, KRT8, KLF2, DNAJC14, KDM4A, DNAJB1, RPS26, RPL13A, RETSAT, PABPC4, HNRNPDL, ENOPH1,
RPL23, NASP, TM7SF2, MTHFD2, SACK1D, RPL6, TIMP2, SLC16A1, PLK3, H3C13, H2BC18, EXT1, HNRNPAB, MBD6, DDIT3, TAF1D, CLDN4, BKGD, SRSF5, H4C16, H2AJ, STMN1, ID1, UBAP2, RPL10A,
MCL1, POLR3E, FAM135A, ELF3, UNK, H3-3B, RAD23A, RPL11, PITX3, GBF1, CKB, VPS52, RPS18, B3GALT4, NR3C2, RPSA, RPS6, SCRIB, ZFAND5, PTGER4, DUSP1, DBR1, FTL, DDX3X, ATG16L2,
STX10, NHERF1, IER2, RABGGTB, FASN, TSPYL2, SAV1, ZNF34, RPL8, SRRM1, ALDOA, RND1, SDE2, ARC, LRPPRC, CYP20A1, KLHL21, STIP1, KITLG, ATF4, MUS81, ERN1, CFL1, RPL36, RPS4X,
FLNA, SFPQ, H3C10, H2BC14, H2BC13, H2AC14, H2AC13, RPS16, RCC1, NEU1, CLDN7, CKS2, SQSTM1, CD81, JUN, SERPINB9, SLC38A2, ARHGAP29, TMSB4X, ELK4, RGS16, RPL10, GOLGB1, PAF1, BZW2,
ANKMY2, MYL6, RPL38, SLC25A3, SLFN5, RNASEH2A, PRDX2, CDKN1A, TUBA4B, TUBA4A, BCL2L11, ATP1B1, EFNB1, DISP3, DDAH1, CCN1, TCTA, RHOA, PRRG2, NOSIP, DLX2, SRSF1, DEPP1, BSG, BTG2,
CLU, POLR2J3, TTI2, SKA1, GADD45A, PHLDA2, TNRC6B, PTBP1, TSC22D1, RUNX1, SLC25A4, SEMA3G, UQCC5, NT5DC2, TAOK3, SUDS3, RAB11FIP1, NDUFAF1, HNRNPC, H2AC4, ZNF280C, ERRFI1, SLC6A8, PNCK, ATF3,
TPCN1, DRC10, ZSCAN31, WDR47, RPL26, ZNHIT2, RPL39, MSX1, FAU, ATP5F1B, RFX1, ATP6V0C, SOD1, CCNL1, H1-0, GCAT, HLA-E, ANO10, ABHD5, HSPA5, EIF5, GET4, S100A13, S100A1, LRPAP1,
H2BC15, H2AC15, GDF15, RGS2, PBRM1, NOLC1, GNL3, RPS15A, MFGE8, PLEKHG2, GEM, KCTD7, FTH1, KRT19, DNAJC30, BUD23, ZCWPW1, UBL7, MICALL2, MEPCE, LASP1, PIGW, MYO19, KCNK5, RPL36A-HNRNPH2,
RPL36A, IMPDH2, GTPBP6, GOLGA8B, BTK, SLC12A2, RPL23A, RAB34, VEGFA, RPL13, ID3, ARL14EP, WDR4, MPDU1, LOC100996842, CD68, PRKAG1, GCLC, EGLN3, WRAP53, TP53, LGMN, MAST4, GTF2A1, E2F3,
LMNA, TRNP1, ICE2, IBA57, KLF5, VMA22, RPL15, NKIRAS1, TPT1, YWHAQ, IDI1, WDR76, MFAP1, COXFA4, EPPK1, USP48, MYC, SYCE2, EIF1, FADS2, FADS1, SUGP1, SIRT1, MAU2, GOT1,
SPSB1, HSP90B1, SOX4, HOMER1, HES2, ESPN, DUSP5, ANAPC15, RPL32, MED26, ZBTB45, TRIM28, HEATR5A, CCDC80, RPS8, SLC30A6, HNRNPA1, CBX5, OSER1, PNPLA2, P4HB, G3BP1, CCNYL1, CTBS, CPPED1,
TNFRSF21, OASL, DIPK2A, AZIN1, CETN3, SPDYC, MAP1LC3B, FBXO31, SCAF1, RRAS, MED16, TRIB1, STARD5, HMGA1, NFKBIL1, DDX39B, ATP6V1G2, SPTSSA, RELT, VIPR1, GADD45G, ZC3H12A, RPS3A, SLC8B1, RPS24,
RPL22L1, POLR3A, PA2G4, KCTD5, ABCD4, FOSB, ARL4D, ARF4, TMEM138, PHETA1, CYB561A3, RPF2, ZNF622, PPIF, PHF23, DVL2, RPL7A, PLXNA3, MED22, ZWILCH, RPL4, TNFRSF12A, THOC6, LRCH4, HCFC1R1,
FBXO24, ATP1B3, KRT18, BCL6, UBC, HAPSTR1, SLC20A1, CTDSP2, PELP1, ARRB2, TTYH2, TESK1, GNAI2, KLHL15, MITD1, KRABD2, FLNB, ZNF143, PDLIM7, ZSWIM6, MTHFSD, GSTA4, NAT10, PDIA4, RPL29,
PRR13, NAA35, FOS, JUP, OGT, YWHAG, SEPTIN11, NCEH1, TNK1, ZNF621, SUGT1, HES6, GPX1, RBM25, NQO2, TIGD5, RPL7, RDH10, EEF1D, SLIT2, NUP62, KNTC1, IL4I1, ATF5, SEPHS2,
TNPO3, CTH, BAZ2A, CAVIN1, STK40, RPS13, POLR2J, NR4A1, ZFP36L2, PDCD6, UGGT2, TES, TRA2B, KMT2E, PGF, NOL6, FAM174A, SELENOW, PACRGL, ARHGAP27, ST20-MTHFS, PSMA3, NR4A2, AHCY, GPS2,
TAF15, ZNF124, MTFR2, GOLGA6A, CACNA2D2, STK3, OSR2, STX5, NOP58, NDUFS7, MTMR4, DNAJC25-GNG10, DNAJC25, TPM3, STK17A, PPP1CC, GFPT2, PEX39, CCND1, SNX5, MGME1, TFPT, RPS11, PRPF31, ANGPTL4,
RPL18A, TSC22D3, RPL17-C18orf32, RPL17, C18orf32, SRCAP, LOC730183, BCLAF1, HSPA8, DAPK3, CDC25B, ZNF414, FBXW9, KLF6, GLO1, RPS19, ASH1L, FGFR3, RPL5, RPL37A, CREG1, SPHK2, SLC2A1, RPL35, MTRF1L,
MSX2, ARPC5L, ALAS1, ZNF335, VCL, INTS4, POLG, CACYBP, SPAG9, KRTCAP3, DIO3, HSD17B12, ZNF687, SNRPB, AHCYL1, TGFA, EGR3, LFNG, AREG, TMEM69, PALM, GPBP1L1, EPHB3, DLGAP4, ZFP36,
THAP3, SNAPC5, RPL21, MOCS3, KPNA2, DPM1, PCSK5, MTRNR2L9, ITFG2, PPIL3, NIF3L1, DDIT4L, NOCT, CANX, ABCA7, SERPINE2, KAT7, DYNC1H1, CDKN2B, SLC39A9, SF3B3, ERH, COG4, HLA-A, FAM222A,
SLC5A3, MRPS6, UGGT1, SLC45A4, PRMT1, OSBPL8, EPN2, PIM2, NPM3, FGF8, TBX3, NXT1, ELL, RPL19, KIF27, CACNB1, RPL18, SACK1E, SESN2, IKBKB, UBA52, TSPAN4, POLR2L, ATG9B, ABCB8,
JUND, TRA2A, HMGCS1, TRMO, MYO1E, AHR, MAP2K7, ENO1, LOC114841035, FKBP2, ANXA2, RPL31, NANS, CD44, USP3, LUC7L2, GRAMD2A, ASF1B, PALLD, TXNDC17, TIMM44, NGFR, KIAA0753, CST3, PTMS,
APLP2, ZNF628, CD55, ZNF608, RAB5IF, KDM5B, EMP1, RASSF5, GOLGA6B, DUSP6, KDM4B, TPRN, TMEM203, NDOR1, YBX1, TMEM183A, DHPS, ESRP2, FMC1-LUC7L2, FMC1, CPE, CCNB3, AKAP4, GSK3A, ANP32E,
AKIRIN2, GABRE, SERBP1, HIBADH, ANXA1, PDIA3, DDX19B, AARS1, PRKCA, CDH1, AMDHD2, RNF122, RABGEF1, PCBP1, ELP5, CTDNEP1, ACTB, UNG, PRADC1, MAFF, CCT7, ALKBH2, SLC50A1, DPM3, TXNL4B,
DHX38, CNBP, RBBP6, ABTB2, USO1, ARL4A, PRR14L, PGRMC1, DEPDC5, ACTR3, MAP2K3, FBF1, HUWE1, FGFR1, RPS15, TVP23C, METRNL, XPO5, POLH, NDST2, NAA80, HYAL3, HYAL1, DUSP2, RPL27,
PPM1L, BIK, RNF34, PHRF1, ITGA3, MIR3667HG, PPP4R3B, XKR9, LACTB2, ITGA6, C11orf65, ATG2A, PIP4K2B, NR1D1, IDS, NCOA3, HES1, DENND2C, CLIP1, CCNG1, SF1, PITPNM1, GAL, COQ7, THADA,
POLR2J2, RALY, INSIG1, IFI30, BCORL1, SECISBP2, SAFB2, SAFB, TFCP2L1, CHAC1, C9orf85, ABHD17B, TTC14, ERLIN2, DDX42, CCDC47, ANKRD13C, CSRP2, ULBP3, KAT8, NUDT2, KIF24, EMILIN2, C1QL4, FAM120B,
DLL1, GRK6, ELL2, SLX1B, SLX1A, H3-7, EPN1, BOLA2B, BOLA2-SMG1P6, BOLA2, MYADM, HUS1, MIIP, HSPB1, BAG3, AKAP8, USP53, WHR1, PPOX, DXO, WNK1, TIPARP, RPL35A, PDCD7, DRC9
